Rac GTPase binding
Homo sapiens, miEAA, miRPathDB GO Molecular function mature

microRNAs (5):
- hsa-miR-199a-5p
- hsa-miR-191-5p
- hsa-miR-511-3p
- hsa-miR-125a-5p
- hsa-miR-378a-3p
